heterotrimeric g-protein complex
Homo sapiens, Harmonizome dataset GO Cellular Component Annotations 2015

Any of a family of heterotrimeric GTP-binding and hydrolyzing proteins; they belong to a superfamily of GTPases that includes monomeric proteins such as EF-Tu and RAS. Heterotrimeric G-proteins consist of three subunits; the alpha subunit contains the guanine nucleotide binding site and possesses GTPase activity; the beta and gamma subunits are tightly associated and function as a beta-gamma heterodimer; extrinsic plasma membrane proteins (cytoplasmic face) that function as a complex to transduce signals from G-protein coupled receptors to an effector protein. (Gene Ontology, GO_0005834)

Link: http://amigo.geneontology.org/amigo/term/GO:0005834
Set type: cellular component

Genes (35):
- ARRB1 (arrestin beta 1)
- GNA11 (G protein subunit alpha 11)
- GNA12 (G protein subunit alpha 12)
- GNA13 (G protein subunit alpha 13)
- GNA14 (G protein subunit alpha 14)
- GNA15 (G protein subunit alpha 15)
- GNAI1 (G protein subunit alpha i1)
- GNAI2 (G protein subunit alpha i2)
- GNAI3 (G protein subunit alpha i3)
- GNAL (G protein subunit alpha L)
- GNAO1 (G protein subunit alpha o1)
- GNAQ (G protein subunit alpha q)
- GNAS (GNAS complex locus)
- GNAT1 (G protein subunit alpha transducin 1)
- GNAT2 (G protein subunit alpha transducin 2)
- GNAT3 (G protein subunit alpha transducin 3)
- GNAZ (G protein subunit alpha z)
- GNB1 (G protein subunit beta 1)
- GNG10 (G protein subunit gamma 10)
- GNG11 (G protein subunit gamma 11)
- GNG12 (G protein subunit gamma 12)
- GNG13 (G protein subunit gamma 13)
- GNG2 (G protein subunit gamma 2)
- GNG3 (G protein subunit gamma 3)
- GNG4 (G protein subunit gamma 4)
- GNG5 (G protein subunit gamma 5)
- GNG7 (G protein subunit gamma 7)
- GNG8 (G protein subunit gamma 8)
- GNGT1 (G protein subunit gamma transducin 1)
- GNGT2 (G protein subunit gamma transducin 2)
- RGS11 (regulator of G protein signaling 11)
- RGS19 (regulator of G protein signaling 19)
- RGS6 (regulator of G protein signaling 6)
- RGS7 (regulator of G protein signaling 7)
- RGS9 (regulator of G protein signaling 9)
